Organism: Caenorhabditis elegans
Source: TFLink, small- and large-scale evidence

Targets (6):
- cls-2 (Protein CLASP-2;TOG domain-containing protein)
- col-52 (Collagen triple helix repeat protein)
- dnj-13 (DnaJ homolog subfamily B member 13)
- pck-2 (Phosphoenolpyruvate carboxykinase)
- vamp-8 (V-SNARE coiled-coil homology domain-containing protein)
- xbx-4 (DUF3719 domain-containing protein)

Transcription factor: set-9 (Histone-lysine N-methyltransferase set-9)
